Organism: Canis lupus familiaris
Source: Gene Ontology annotations
Aspect: molecular function
Evidence codes: EXP inferred from experiment; IBA biological aspect of ancestor; IEA electronic annotation; ISS sequence or structural similarity

Genes annotated directly (8):
- RAD51 (RAD51 recombinase): enables, ISS
- ACTB (actin beta): enables, ISS
- HSP90B1 (heat shock protein 90 beta family member 1): enables, EXP PMID:17936703; IEA; IBA
- CFTR (CF transmembrane conductance regulator): enables, IEA; ISS
- HSPA9 (heat shock protein family A (Hsp70) member 9): enables, IEA; IBA; ISS
- DDX39B (DExD-box helicase 39B): enables, ISS; IEA
- ABCG8 (ATP binding cassette subfamily G member 8): contributes to, IEA | enables, IEA
- ABCG5 (ATP binding cassette subfamily G member 5): contributes to, IEA | enables, IEA

Genes annotated directly: enables, IEA (196):
A0A8I3N126, A0A8I3N6N7, A0A8I3N9I8, A0A8I3NEG4, A0A8I3NM66, A0A8I3P4J6, A0A8I3P5Z4, A0A8I3P6M7, A0A8I3P6N7, A0A8I3P868, A0A8I3PC85, A0A8I3PF02, A0A8I3PR24, A0A8I3S4R2, ABCA1, ABCA12, ABCA13, ABCA14, ABCA15, ABCA16, ABCA17, ABCA3, ABCA4, ABCA5, ABCA6,
ABCA7, ABCA8, ABCA9, ABCB1, ABCB10, ABCB11, ABCB4, ABCB5, ABCB6, ABCB7, ABCB8, ABCB9, ABCC1, ABCC10, ABCC11, ABCC12, ABCC13, ABCC2, ABCC3, ABCC4, ABCC5, ABCC6, ABCC8, ABCC9, ABCD1,
ABCD2, ABCD3, ABCD4, ABCE1, ABCF1, ABCF2, ABCF3, ABCG1, ABCG2, ABCG4, AFG2A, AFG3L2, AK6, ASCC3, ATAD1, ATAD3A, ATAD5, ATP10A, ATP10B, ATP10D, ATP11A, ATP11B, ATP11C, ATP12A, ATP13A1,
ATP13A2, ATP13A3, ATP13A4, ATP13A5, ATP1A1, ATP1A2, ATP1A3, ATP2A1, ATP2A2, ATP2A3, ATP2B1, ATP2B2, ATP2B3, ATP2B4, ATP2C1, ATP2C2, ATP4A, ATP6V1A, ATP6V1G1, ATP6V1G2, ATP6V1G3, ATP7A, ATP7B, ATP8A1, ATP8A2,
ATP8B1, ATP8B2, ATP8B4, ATP9A, ATP9B, BCS1L, BTAF1, CCT2, CCT3, CCT4, CCT5, CCT6A, CCT6B, CCT8, CDC6, CHD1L, CHTF18, DDX55, DHX34, DHX58, DNA2, DRC11, DRC11L, HSPA13, HSPA4,
HSPA4L, HSPA5, HSPH1, HYOU1, LOC100686930, LOC100687152, LOC119869278, LOC119876513, LOC119877792, LOC474850, LOC486036, LOC611901, LONP1, LONP2, MLH1, MLH3, MORC3, MORC4, MSH2, MYH3, MYH8, MYO19, MYO1E, NAV2, NAV3,
NLRP1, NLRP10, OLA1, ORC1, PMS1, PMS2, PSMC1, PSMC2, PSMC3, PSMC4, PSMC5, RAD50, RAD54L2, RFC1, RFC2, RFC4, RFC5, RNF213, RUVBL1, RUVBL2, SMARCA5, SMC1A, SMC1B, SMC2, SMC3,
SMC4, SMC5, SMCHD1, SPG7, TAP2, TCP1, TDRD9, TOR1A, TOR1B, TOR2A, TOR3A, TRIP13, TWNK, UPF1, VPS4B, VWA8, WRN, WRNIP1, XRCC5, XRCC6, YME1L1

Genes annotated directly: enables, IBA (22):
C28H10orf88 C28H10orf88B CHD6 CHD7 KIF12 KIF13B KIF16B KIF17 KIF18A KIF18B KIF19 KIF20A KIF21A KIF22 KIF2B KIF2C KIF3C KIF5B KIF6 KIF7 KIF9 LOC102153289

Genes annotated directly: enables, IEA; IBA (33):
A0A8I3MH27, TRAP1, KATNAL1, VPS4A, CLPX, HSPA2, A0A8I3PNP8, SPAST, CARNS1, ATAD2, LOC119873859, VCP, PEX6, A0A8I3PZH8, A0A8I3MWT2, FIGNL1, GET3, CLPB, A0A8I3NHK3, HSP90AB1, FIGN, KATNAL2, HSPA1A, AFG2B, NSF,
HSPA14, KATNA1, AFG1L, NVL, ATAD2B, PEX1, HSP90AA1, MDN1

Genes annotated directly: enables, IBA; IEA (14):
CHD1, CHD2, CHD3, CHD4, CHD5, CHD8, DHX9, INO80, KIF14, KIF20B, KIF23, MYO9B, SMARCA1, SRCAP

Shown not to apply (1):
- CLU (clusterin): enables, ISS

GO term: ATP hydrolysis activity
Catalysis of the reaction: ATP + H2O = ADP + H+ phosphate. ATP hydrolysis is used in some reactions as an energy source, for example to catalyze a reaction or drive transport against a concentration gradient.
Identifier: GO:0016887
Synonyms: adenosine 5'-triphosphatase activity; adenosine triphosphatase activity; adenosinetriphosphatase activity; ATP hydrolase activity; ATP phosphohydrolase activity
Parent terms: is a ribonucleoside triphosphate phosphatase activity; part of ATP-dependent activity
